Organism: Homo sapiens
Source: GTRD 20.06 (part 4 of 4)
Method: at least one ChIP-seq meta-cluster of the factor in the promoter, -1000 to +100 bp from the transcription start site

Bound genes, continued:
NCAPD3, FAM47E, UBR7, IST1, RPL23AP79, SLC71A1, XRN2, TRIP12, CFL1, USP3, LETMD1, AL161937.1, AIFM1, ZNF714, MT-ND3, TMEM120A, ZNF276, GRIPAP1, IGF2BP2, ENSG00000273623, AP000697.1, DESI2, SEC13, ENSG00000253320, ANXA5,
LRRC14, HDAC11-AS1, ALKBH7, ZNF778-DT, SERPINF1, PAXBP1-AS1, ENSG00000264538, C19orf47, TAX1BP1-AS1, ANG, ENSG00000226856, ENSG00000279753, AL139099.4, UBE2Q2P13, RNF44, EIF3K, SLC25A19, IRX3, TAB2, FAM120A, FRAT1, POU3F1, FABP5P3, INO80B-WBP1, LNCATV,
KDM1B, HS6ST1, ZNF850-DT, IL13, ZNF169, SNX13, ME2, PDS5B, LZIC, AC023790.2, HSPH1, RPSAP52, NDST2, ARL14EP, MORC3, CTBP1-DT, ENSG00000283590, BANK1, OTUD4, MT-RNR2, ENSG00000223725, PCED1A, PPP1R3B, GADD45A, MRFAP1,
IRF3, FIS1, FZD6, STT3B, RAG1, MAPK14, MIR579, RNF32-DT, PLCL2, ACLY, PPFIA1, ZNF274, TP53TG1, RNU6-1205P, NOC2L, KCTD13, STT3A-AS1, ABHD11, ZNF419, CCDC90B, ENSG00000260735, H2BC15, ENSG00000258051, PRH1-PRR4, ENSG00000224463,
DCDC1, MTM1, ENSG00000258186, PRADC1, CCDC24, HS1BP3, SCAND1, CFLAR, ZNF224, OPA1, ENSG00000145391, PER3, KLHL2, ENSG00000176912, ADAP1, HTRA2, STYXL1, TFIP11, PRDM2, OCEL1, WDR5, SNHG10, OGA, DYNC2I2, PPP2R5B,
PRDM1, CAPZA1, AC004803.1, ZBTB3, DLX1, ENSG00000229590, MYBBP1A, SAYSD1, MARCHF7, USP48, TERC, CSNK2A2, POP4, HSBP1, PRAF2, ENSG00000272269, SMPD1, ENSG00000227492, HMGB3, TFB2M, AP3S2, ZNF566-AS1, ENSG00000275646, AL512625.2, EDEM1,
STMN3, CITED2, DYNLL2, PPP3CB, STMN1, ENSG00000277524, PRMT2, MTMR14, MAPK9, LOC105371430, MIR550B1, SLC7A6, APOBEC3D, TRPM1, CPQ, METTL25, C16orf95, MUC20, ENSG00000279605, ZKSCAN2-DT, ITGAV, PPCS, OLA1, PRKRIP1, BKGD,
PGK1, PFKFB3, MAK, CEP290, MTHFD2L, DDX54, ZNG1A, PHOSPHO2, ADGRL1, ENSG00000279827, ENSG00000258653, RNVU1-19, PLPP6, USP36, KIAA1191, CC2D1B, ZNF263, WFS1, DIDO1, TPRG1L, TBC1D25, KLF2, ENSG00000267552, RN7SL248P, CDK13,
MED25, MIR15B, DENND2D, NAA15, PTGES3L-AARSD1, AC024267.6, MED27, SFMBT1, ZNF829, POM121C, B4GALT3, MIR4482, RAD51D, ZDHHC17, HSD17B12, RMC1, ZNF521, ENSG00000260170, SMAD4, MRPS15, TEX14, ENSG00000260018, ZHX2, RNF31, FMC1,
ZER1, DDX27, PRCP, ENSG00000259059, GLI1, LRPAP1, WASHC5, ANP32B, SPEN-AS1, ORC1, HDAC6, EDEM3, ENSG00000229388, CCNI, CCDC179, TUFT1, ARRDC4, COA3, DNAJA3, ZNF202, NDUFB9, POPDC1, MIR3913-1, ANKRD36C, SPDL1,
GCLM, NUP50, SH3GL1, SPECC1-DT, DNAJC30, LINC00240, TTC4, LRIF1, CFAP410, ENSG00000272921, RN7SKP175, RPL34, DCAF7, SYNGAP1, THAP4, ZAP70, TMEM38A, TP53BP1, TRAFD1, ARL13B, C19orf44, ACACA, ARHGAP26, ANKRD31, ENSG00000282827,
SLC25A17, RPL39L, PPAN, LOC124904631, FLVCR1-DT, UBL5, UBR1, DYRK3, S1PR4, RBM4B, EXD3, VBP1, RAD21-AS1, ENSG00000259251, MFNG, TMEM182, CENPL, RAD51AP1, UBE3C, G6PC3, FPGT, HIF1A-AS3, PPIL3, ZNF558, FAM120AOS,
PWP1, PTPN2, IQSEC1, KCTD20, ZNF778, MT-TV, SLC9A1, WDR19, SLC27A5, FTL, SPAG1, RNF157, SH3TC2-DT, SMDT1, RUNX1T1, CDCA3, TASOR2, ZBED5, MPG, NRXN2, CLCN2, SDC2, ETFA, ENSG00000280187, GTPBP3,
ADAM22, MIR4754, KNSTRN, ENSG00000174840, RECQL, CHST10, TGIF2, PRKD3, ZNF655, INTS4, LOC124906712, CBX6, SRSF11, ENSG00000236200, ENSG00000139323, MT-TH, IGFBP4, LATS1, CNIH1, ZNF510, AC064836.3, ENSG00000278993, PGM2, MSMP, MAK16,
NFYB, CD320, ENSG00000262099, SATB2, PMS2P3, POLR2J4, SEC24B, ZBTB35, RNF20, TATDN1, C19orf38, SNORD14D, WDR73, SYVN1, PTOV1, LOC102723324, ZNF706, ALG3, SIRPB3P, ENSG00000279613, AC068473.5, ENSG00000267261, ZNF319, ENSG00000256966, SLC7A7,
ENSG00000283321, GFOD2, APH1B, SRD5A3, AC015849.2, NAP1L1, DRC3, CARS1, HERPUD2-AS1, JPX, PUM2, TOR1AIP2, SRCAP, CCNF, ESF1, TELO2, RN7SL587P, ENSG00000255568, SNORA33, CDK6, DENR, SDCCAG8, ZNF582, AC002310.2, GEMIN7,
SRRT, MED10, SNORA26, KIF15, NYAP1, AC004771.3, SOD2, SQLE-DT, AC142472.1, ZSCAN30, DNAJB1, RYK, ENSG00000273340, ILF3, MTMR2, MT-TI, EPB41L5, AL021707.1, GABPA, MRPL19, RAB6B, TMEM79, IFNAR2, KIZ, ENSG00000256825,
RPS6KC1, ZNF677, PARP12, SELPLG, PKN2, ENSG00000263307, FJX1, LINC00881, PHKG2, SCLY, TRMT61A, CCNA2, ENSG00000280303, NOL8, THOC7, DUS3L, MARCHF2, METTL1, MT-TG, ZC3H12A, AC119396.1, SHC1, FIP1L1, PALB2, CCDC97,
GOLT1B, IFT81, RMDN2, IMMP1L, IL15, PIPOX, MAP4K1, CSDE1, ENSG00000230521, DYNC1I2, BRCC3, LARS2, NDUFB1, LINC01569, UBA1, RNA5SP324, CPSF1, NDUFAF7, AL022313.2, CARHSP1-DT, MIEF1, TXNL1, MIR210HG, VWA8, CEP70,
ACVR1B, SETDB2, ANAPC11, ENSG00000255517, GHITM, SCAF8, TMEM94, ENSG00000214189, DAGLB, TSNAX, PRIM1, SKIC8, LSM14B, ACSS2, ENSG00000245904, ENTPD7, CASP7, NEU3, ENSG00000119812, C21orf58, ENSG00000257433, GFI1, ZFP36, TRIP11, COX7A2,
SAMD8, TNFRSF1B, INKA2, ENSG00000216775, CCDC181, USF1, RPUSD3, DCUN1D1, AC024361.1, DTX3L, NTPCR, ENSG00000259316, ENSG00000259171, MAP6D1, WDR11-DT, SLC2A1, TCIRG1, COG8, ARL6IP4, CPEB4, GINS1, ENSG00000227295, DMGDH, TIMM29, ENSG00000215154,
NDE1, PRPF40A, GSTM1, IGF2R, EXT2, CNOT3, HCFC1R1, TEX9, POLM, BTG2-DT, ZNF324B, PSCA, UCHL3, PSME4, EXOC5, INTS6L-AS1, AC242426.2, CRTAP, GIHCG, MTRF1, AC114956.3, SH3TC2, MIR378A, FAM168B, AC004825.2,
AL136172.1, ZMYM6, RALGDS, AC079313.2, ENSG00000280684, HEXA, AL137856.1, ENSG00000226864, PNRC1, PIP5K1B, CHEK1, ADD3-AS1, AF129075.2, INTS5, ALAS2, FYCO1, AP2A2, PHYH, MASTL, MFAP3, AC026691.1, RNU5A-1, FBXL5, TMEM116, SLC16A1,
DDB1, ZNF141, IKBKB-DT, ZNF790, RBM43, AKR1A1, SLC25A23, ASPHD2, AC022098.2, CALM2, MTMR3, WDR35, TSEN2, ENSG00000270604, PITPNC1, SGO2, PTPN23, CINP, YTHDC2, SPAG4, CEP192, LANCL2, CWC27, TATDN3, FASN,
ZBTB1, ENSG00000272562, GSPT1, AAGAB, MGRN1, SKA2, RCSD1, PSMD10, GRAMD4, ITGA4, FBXO46, CAB39, ENSG00000282682, CR1, PIM3, NEIL2, PYGO2, CIRBP, WDR18, MIR4470, PEX13, HBP1, ZNF721, ANKLE2, ATRAID,
HBA2, TBC1D10B, E2F3, GDE1, TTC8, ATP5PF, STK35, ANKRD13A, RBPJ, ENSG00000273154, HARBI1, UTP18, LRRC8A, ACADSB, ENSG00000196096, SLIRP-OT1, QNG1, ENSG00000225422, CLASRP, IRAK3, THSD4, ZNF566, MEPCE, NDUFA2, ZDHHC24,
CBLB, ITSN1, NDUFS1, ZNF781, ST6GALNAC6, EFEMP2, NUTM2B-AS1, CILK1, EEF1B2P8, CCPG1, LOC100422519, KDM4A, PUM1, DHX34, SLC9D1, IKZF2, HMGB1, LIMA1, UBE2V1, ZNF248, AC092171.4, ENSG00000233058, ENSG00000239985, LOC124902827, SEL1L2,
RNF25, ANAPC13, NME7, SNORA80B, HELZ, ANXA2R-AS1, H4C1, PPP4R3B, AP3D1, DERA, NAMPT-AS1, ENSG00000257921, TOMM7, UEVLD, MMACHC, GLO1, KLF16, RNF139-DT, SRSF1, ENSG00000280554, ATP23, SH3BGR, CUEDC2, DEAF1, DALRD3,
MRPL9, ENSG00000229931, GCAT, FMC1-LUC7L2, TDP1, ZNF148, TMEM223, CDK5RAP2, CNNM4, ODAD4, RPL31P4, ENSG00000248121, SYMPK, BLOC1S1, ENDOG, BTBD6, TRIM56, ENSG00000279673, FAT1, CCNL2, LRRC8C, USP38, ITGB1-DT, NBPF14, GNG12-AS1,
KRT10-AS1, TAB3, TVP23B, HMG20A, DNAJA4, MIS18BP1, SPAG8, HINFP, ENSG00000282996, MAPK9-DT, MTMR10, PHF2, HEATR1, CYP39A1, GSDMA, MIR5689HG, ADD1, LOC101927572, CRYBG1, LOC101927259, PRPF3, ARMC8, RNU6-169P, PPP2R5A, SLC31A2,
ENSG00000260657, FAM86JP, WDR13, TUBG2, TOLLIP, NCOA3, CCDC59, AL590787.1, AL118558.3, TMEM59L, TOMM34, TRMT10B, ENSG00000268750, GIN1, PMP22, HNRNPUL1, UROS, BCCIP, AC134312.3, NUTM2A-AS1, SUGT1P4-STRA6LP, MIDN, WASHC3, LOC124900524, DFFA,
RPL24, ZNF213, PDCD11, RPL6, TMED1, ENSG00000259347, SCO2, ENSG00000271853, PAFAH1B1, CTSA, ZNF688, MEIS1-AS2, PPHLN1, CTDSP2, BOP1, METTL14-DT, STARD10, HPCAL1, KCTD21-AS1, KIF21A, ZNF225, ENSG00000232298, FERRY3, KIAA1586, PSD4,
RPRD1B, HDGFL2, TMEM62, THUMPD1, ENSG00000278708, TAGAP-AS1, ZNF850, AC073957.1, AC027031.2, HBS1L, GLT8D2, GABARAP, PNO1, ENSG00000140650, RRM2B, NEIL3, PCGF3-AS1, ZNF529, PAPOLG, HERC6, PDPR2P, AGER, RETREG3, WWP2, SLC16A6,
ZNF571, POLR1HASP, RGCC, PPIA, FKBP11, ENSG00000272741, HK1, GPR199P, OSTM1, TSHZ1, ZNF66, GYPE, LIPE, ENSG00000253618, ZNF426, ZDHHC4, PDHB, SPART, PIN1, CBLL1-AS1, ZFYVE16, C19orf48P, ENSG00000257800, ATL2, ENSG00000256377,
HIPK1, SIDT2, LOC124900375, RPTOR, PSTK, TRPS1, TRPM7, RIMKLA, PHKA2, LMBRD2, TMEM231, C11orf58, ZMAT3, MIA2-AS1, GOLGA7, MCM4, CDKL3, KLF14, MRPL10, FBXO36, LGALS3, IRF1, RBM39, ZNF92, EEF2,
FAM131A, TMEM167A, NDUFA7, KLHL21, ENSG00000249249, LOC105372165, TSPAN10, ENSG00000277444, RCCD1, PCGF1, NEK11, CFHR5, AAMP, PROSER2, EP400, SRSF5, ZNF282, TBPL1, EIF2AK3, SEC23IP, SMPD3, PREX1, HEY1, TCF4, ENSG00000133961,
STX18-AS1, TPST2, ZFAND2B, ANKRD36, HACL2, C5orf15, GSK3B-DT, ENSG00000262633, ENSG00000230185, GEMIN5, MYCBPAP, ENSG00000280440, ERC1, C14orf93, TMEM229B, APLF, C19orf12, ULK2, BAZ1A-AS1, KLC2, LYPLA1, MINK1, TUBA4B, CEP83, LINC02798,
AL365258.1, ZNF252P-AS1, ATF1, MT-TA, MIPEPP3, HECTD1, PPIL4, ZNF428, MKRN2, URB1, IER2, RAB40B, IFNAR1, APEH, KDELR2, ARAF, MYSM1, GLYR1, ENSG00000260537, LAMTOR5, RNF139, R3HCC1, IRAK2, CSTF3-DT, FNDC3A,
TMEM39A, UBQLN2, ANGEL1, ENSG00000115239, DDI2, LSM4, TXLNA, ZPR1, LINC00506, ENSG00000279799, C9orf40, AL645939.4, EPM2A-DT, NGLY1, RPP21, BCL2L11, ZBED4, PHF12, ENSG00000188002, ENSG00000004866, PPP6R1, ZWINT, UNC5B, TUFM, PGBD1,
UBR4, SATB1, HSD3B7, ENSG00000250045, SYNJ1, ENSG00000279908, SRP9, ENSG00000274086, SERPINI1, USP5, NKD1, SH3BP5L, TFAM, ZNF518A, ELF1, GPR108, DPY19L2, RPL7P52, CCAR1, DUSP12, RBBP5, TSGA10, RPL17, ATG5, DGKZ,
IGHMBP2, DNASE1, MRPS34, IGFLR1, RTF2, TALDO1, FYRD1, CIDEB, EEF1B2, ADNP, ENSG00000228288, DCTN3, ENSG00000203709, ACTA2, WDPCP, RNASEH1-DT, GRAMD1B, NT5C, TTC9C, ENSG00000242759, ENO1-AS1, AL450992.1, ATP11A, SYS1, EI24,
TBC1D14, ORMDL3, NPM1, ZFAND4, MYO6, FXR1, SSBP3, PRR5, ZNF865, ANKRD39, PDZD8, ZNF397, GPLD1, RNF220, PPDPF, UBE4B, CEP43, NDUFB2, RPL23, DPH5-DT, MRPL15, GLRX5, HPS1, NME3, AOPEP,
ENSG00000124593, TMEM42, UBE2I, ITCH, ZNF513, IDH1-AS1, SQSTM1, NDUFAF4, ZNF561-AS1, VAC14, CDK12, ENSG00000278513, ZNF680, RBM14-RBM4, IFIT5, TMEM184B, CXorf38, ACAT1, CCNG1, GUF1, ZMYND12, RN7SL1, ZXDC, ERP44, SPG11,
FRG1-DT, EXOC3, RPS6KA5, SRPK1, RAD9B, ZBTB4, ZNF426-DT, PXYLP1, IL6ST, CEBPA-DT, ZDHHC13, BLVRB, PPARG, G3BP2, FOXRED1, CANX, MED20, LCORL, ENSG00000279576, DAPK3, CSKMT, BLTP2, RWDD4, HCFC2, TRIM24,
CYRIB, RAB4A-AS1, TUBB6, ME3, GLG1, H2AC20, ZNF516-DT, VPS72, KIF23-AS1, NDUFA12, TRGJP, GMPPB, ENSG00000242337, DNAJB14, VIRMA-DT, CRTC2, RPUSD2, KLHDC2, TAF9B, ZNF32, MIR3187, SLC36A4, ZNF549, PSMB9, FOXN3-AS1,
PSEN1, DLGAP5, ENSG00000267228, TTC14, RRP1B, FBXL6, ENSG00000276116, DLG1-AS1, WDR91, AC005944.1, YPEL4, ZNF609, PROK2, OTULINL, RCN2, RAB9A, FAM111A, RNF123, RC3H2, H2AC17, KLHDC1, ZBTB16, GLI4, XKR6, SBDSP1,
SLC12A2, RNU6-1, TMEM258, ATXN3, TFDP1, TRUB1, ACTB, COMMD8, CASP1, MIR7155, HMBOX1, WASHC4, TMEM267, FAR1, TICAM2, ZC3H13, NAA60, ZFP36L2, KHSRP, MED16, TXLNG, SNORA3A, SRRM2-AS1, DOCK11, ZPBP2,
MAPKAP1, HOXB2, GRK2, SNRPB2, AC010654.1, MIR6775, SLC16A3, PCDHGC3, SYNGR2, CLEC2B, TIGD4, CISD3, ENSG00000247735, LINC00667, MAU2, KIF18A, GPATCH11, SMIM19, PGBD4, PAF1, KPNA5, PSMG3, ATPAF1, MGA, RPL30,
CGREF1, HIBCH, COPS5, ANKRD20A11P, ENSG00000264187, PSPC1, PPID, EIF2S2, AFG3L2, FBH1, AMFR, NSD2, TAF7, ENSG00000267750, NSRP1, EP400P1, MIR4477A, LACTB, DHRS9, MEMO1P4, ENSG00000280414, LONP1, MT-TT, ZNF507, HECA,
NIN, DST, CTNNBL1, SNX29, CCDC142, H2BC26, GAR1, AC016257.1, ENSG00000278013, POR, MIR5091, USF3, NUP155, MDP1, ARFGAP3, SLC20A1, NAA50P2, THAP9, EPB42, ENSG00000264920, ARID2, CA5B, AC012313.7, USP22, MYO18A,
NGDN, MCM9, SLC24A1, MRE11, EHD3, PABIR2, ENSG00000258539, GNB1, ENSG00000184220, MIR3180-5, ENSG00000267322, ENSG00000263884, USB1, ITFG2-AS1, RPL37A, MYB, PDK3, VAMP2, RNASEH2C, ZNF329, EIF4E2, ENSG00000217643, ENSG00000279430, SH3BGRL, SLC9A3-OT1,
PLAA, FAM13B, LOC101926956, ENSG00000268858, CAMTA2, UTP23, CUX1, YIPF5, SLC29A2, MOB3C, TSNAXIP1, EIF2AK4, CLK1, FITM2, NCKAP1L, RALGAPA1, LOC100996437, TRIOBP, KNTC1, PRPF39, PAWRP1, WDR31, SNHG12, ZNF444, PAPOLB,
MAPK6-DT, POLR2J3-UPK3BL2, ASB1, B9D2, NOP58, ACBD3, ENSG00000228393, BICD1-AS1, ENSG00000268133, ST7L, ZNF652-AS1, RFNG, B4GALT4, MIR6821, FBXW5, STK40, XRCC5, CMPK2, VPS37D, NDUFAF1, FAM174B, SLC67A2, FAM135A-AS1, SEC14L2, MRPS33,
HIST1H3B, ZNF546, ENSG00000213160, STAMBPL1, ZAR1L, NFS1, OTUD6B-AS1, ABRAXAS2, SKIDA1, LYPLAL1, ORC4, RPS6KA3, ENSG00000232104, ENSG00000252850, NUDT4, GLIPR2, SNRNP40, CENPT, SPTLC2, PLK4, ZNF135, SLC66A1, MAP3K5, AC022113.1, AL731577.2,
PRRG4, LIN54, DIXDC1, DOCK7-DT, PGAP4, APOL4, TENT2, RP9P, TUBB, LOC105379327, MAP4K3, COMMD9, OLFML2B, GDPGP1, DEGS1, MFSD2B, ZBTB37, GNL3L, PAQR9-AS1, AC025766.1, LINC00933, ZNF25-DT, TMED5, LPXN, FAM135A,
LLPH, GATD1, SLC45A4, SLC9A5, RHOT2, CRAT, MED12, AC005523.1, NMI, ENSG00000227799, BTK, MIGA1, NINJ2, SEC14L1, ATP10D, NDUFS8, CAPN15, MCRIP2, SCARB1, CSRP1, SETX, SORL1-AS1, PACC1, MMS19, SIAH1,
TLN1, PPP1R12A-AS1, F3, UQCRB-AS1, SMIM14-DT, SHOC2, AL358472.3, CDT1, DDX46, COX15, NSMCE2, HSPA2-AS1, NSMCE1, PFDN5, ZNF468, SNU13, AC068790.5, WBP4, ENO3, NFIX, SLC2A4RG, PPIE, THUMPD3-AS1, SPEM3, ISG20L2,
TCEANC, WDR53, UACA, CASD1, RAB11A, PTGR2, CCT2, METTL16, ENSG00000233070, AC009097.4, MCOLN3, CUL7, AL359878.1, AL139099.2, FAM89B, AC002470.1, PPP2R2A, KMT2E, CCNDBP1, HECTD4, YJU2B, RTL10, SLC25A4, NEURL4, ENSG00000255234,
FANCB, NUDCD1, PNCK, DDX39B, STK38, PPP1R2, ENSG00000281938, LRRC40, ARL5A, RHCE, SCO1, ATMIN, ZMAT5, USP18, ACTR3, PTDSS2, ZNF287, BTBD10, SKI, PPFIA3, DEPDC1B, ITPA, PHB1, ADGRL3, DPM2,
METTL26, AC009126.1, NCSTN, HSPE1, H4C9, HOXA4, TRGJP2, SLC26A8, ZNF619, AC117394.2, COX5B, MIR3667HG, HSPA6, AP2A1, PPFIBP2, IDS, TMC6, ARHGAP10, LIN9, SNORD84, ASPSCR1, PIP4K2A, CAST, ZNF493, MAPK6,
JRKL, AF111167.1, COPS2, PRDX5, INTS6-AS1, SRFBP1, SERPINB6, TMEM11, RAD54L, ZBTB11, LINC02166, SELENOF, KAT5, FAM216A, BOLA3-DT, MAST1, HNRNPA3, SLC25A5-AS1, SUPT6H, PKIA, RCOR3, AC004895.1, ABAT, ENSG00000258999, LTO1,
CHAMP1, RMDN1, PGAP3, VCP, UBE2D4, EXOSC7, WDFY4, LRRK1, TMEM237, SAV1, KCNN4, MYL6, GPS2, TMEM50A, DCAF15, TSLIG3B, GARIN5A, ENSG00000283143, POLR3B, AC092069.1, MRPS7, ZNF596, TAF1A, PLEKHA5, ENSG00000230337,
MAGT1, LST1, XRCC6, ZNF268, EGLN1, MRPL45, GATA1, AC254629.1, DNAJC24, MED7, ENSG00000224647, LRRC37A5P, BBOF1, PIK3R5-DT, EIF2A, CAMSAP1, ASL, ZNF2, ENSG00000271784, ATP5F1A, TCEANC2, NRSN2-AS1, MMS22L, MRPL54, CTPS1,
MAPDA, SEC63, PIP4K2C, LOC105370103, ENSG00000266824, AC099811.5, GPAT3, AC079305.3, TRAPPC4, AC233992.3, TAP1, DHDDS, RNU4ATAC, MTCP1, RPS16, QRSL1, ENSG00000230091, DMWD, ATOX1, VPS54, KBTBD3, SDHC, ALDH1A3-AS1, TOPBP1, RBM26,
STX5, RBM12B-DT, UQCRFS1-DT, ALDH4A1, AC027682.4, RALBP1, PLA2G12A, SPRED2, ZHX1-C8orf76, OARD1, AP000781.1, STK4, FGF14-IT1, LCOR, SLC6A9, MRPL24, KASH5, MRPL39, SLC35D2, MICU2, NSA2, ENSG00000277435, TSNAX-DT, OFD1, ZNHIT1,
PHLDA1, ZFP14, AC051619.6, WASHC2C, CIC, ENSG00000245910, SLC40A1, VPS8, DLG2, MAP3K7, GAPDH, CDC37L1-DT, ZNF443, MTHFD1, DNTTIP1, SUV39H1, CTSB, SEC61A2, MIR5680, RAB29, SRP14, ENSG00000260342, AC003991.1, CIDECP1, RPL35A,
CMTR1, ENSG00000261431, CRLF3, ENSG00000231160, CUTA, TTLL4, NLRX1, ST13, TSLIG2, PTBP3, CYTH2, AC012557.2, SLFN11, AL136361.1, SPDYC, ZNF816, DHRS4L1, ANKRD24, GPX1, ENSG00000105793, AC006483.2, SMARCA4, AKIRIN2, LOC101927377, CENPN,
TRDMT1, SKIL, SCAPER, RWDD1, NOP9, WDR33, STIM1, IFT122, MRPL18, FOXN3, CLN8-AS1, ENSG00000228432, MLXIP, ENSG00000255432, ENSG00000267168, CCDC88A, PFAS, USP12, ENSG00000221990, RUNDC3A, UQCC6, CHD1, SLC22A5, PRPS2, QRICH1,
NUP107, ENSG00000271888, RAC1, RN7SKP70, SP100, CCDC12, STAM-DT, GCC1, UBC, RNU6-92P, GAB1, PIGS, ENSG00000241464, ENSG00000279407, SCAF1, MIR4477B, WBP11, MPV17L2, MAGOH, ENSG00000267519, PPP1R42, CD164, NR4A1, CAB39L, ACTMAP,
VMA12, ELP1, SLC16A13, NCOA4, APOO, ENSG00000252139, AASDH, ZNF628, SNHG1, ATP7A, PABPN1, LOC124904039, SNORA28, ENSG00000255339, SS18L1, PSMC3IP, AFF4-DT, LINC02980, SPTB, HSPA5, UNK, CORO7-PAM16, KMT5A, AC008403.3, ATXN2-AS,
PDXK, MTHFS, EMP3, ZNF768, RERG, AC073389.1, RIOK1, ZNF586, AIMP2, EME2, LINC02569, SELENOT, ATG4C, YWHAE, ENSG00000250264, LRIG2, ENSG00000268790, NUP58, USP21, PDIA3, MT-TL1, CYP46A1, SPATA1, AC068724.1, ENSG00000269859,
YBX3, OSBPL11, ZNF232, MTMR1, NEAT1, ENSG00000237004, RIGI, U2AF1L4, CD46, IGFN1, TM9SF1, PDK1, MHENCR, AC008115.1, DSE, SHQ1, SLC11A2, SMAD5, ENSG00000261485, SPIDR, LOC124904613, SYS1-DBNDD2, CEP120, AMER1, ZNF81,
GCC2-AS1, LOC101929408, APPL1, HIP1, USP34-DT, WBP2, MIR3936HG, PCBP1-AS1, ING2, TRMT44, EIF3A, LOC100422399, TLE1, CCDC88C, ENSG00000268266, WDR41, PARP8, SAFB, ART4, MTX1, DENND4B, EIF2B4, TRIM59, MGAT2, SATB2-AS1,
HIPK2, KDM2A, NABP2, ENSG00000229862, SNORD104, HECTD3, ISY1-RAB43, XPO1, ENSG00000272662, ENSG00000231711, RBM12, TAPT1, RBL2, SPATC1L, ID2-AS1, SLC39A13, TEX2, NBEAL2, EXOC6, AF131216.4, SNORD90, OAZ3, TMEM209, NTMT1, HPS6,
VASN, INO80D, EIF4H, MAP3K13, AC116021.1, SLC15A4, ENSG00000233108, ARHGAP44-AS1, HFM1, TMEM161B, SRSF6, CCSER1, MIR5188, VMA21, NUFIP1, RNU4-39P, FKBP8, RBM42, PLEKHM1P1, LIG4, COG2, IRF2BP2, SLC52A2, BAX, MKNK2,
ANKRD54, OST4, CLN8, ENSG00000280417, MARK4, U2SURP, SUMF2, DYRK2, LIMD2, RNF166, HERC1, MATCAP2, GALNT7-DT, FGD4, LDLRAP1, EFHC1, MRPL27, STXBP3, AC107308.1, IRF2, NREPP2, KIF2A, ZNF821, KLHL8, BCL7B,
PIGN, ATG13, TARDBP, ERCC1, ENSG00000269961, PTK2B, SPART-AS1, ENSG00000220804, LINC03008, TAOK3, SACK1A, RAC2, INTS2, FHL2, SNORA3B, HEIH, PITPNA, FAF2, TMF1, CDK7, EXD1, KCTD2, ZNF639, KBTBD6-DT, IER3,
RB1CC1, ENSG00000279329, HERPUD1, YBEY, BABAM1, ARHGAP11A, RBBP8, AC211476.2, TMEM71, TUBE1, LOC124907725, ENSG00000274605, TUSC1, ENSG00000237786, TMEM35B, NEK2, ZSCAN9, PTPN1, FNDC3B, RMDN3, AP1AR, CCDC127, HYPK, SUGT1, AC118553.1,
MRPS23, NELFE, SKP1, COPS7B, SEPTIN1, ASAH1, H2BC9, SLF1, SUSD1, ERICH6-AS1, LRIG2-DT, CCNC, TLK1, MIR16-2, DDX11, RNF175, CDK8, ENSG00000260669, HYLS1, KATNBL1, ENSG00000233672, MYO5A, POLR2F, FLVCR1, SNORD59A,
GLYATL2, MTIF3, TTC5, ENSG00000181222, PSMD3, SLC38A1, MED28-DT, ZBTB26, NR2F2-AS1, FUS, STUB1, MRPL58, PTGER4, NMRK1, AC087276.2, ENSG00000235501, CENPP, MUL1, ENSG00000204685, NOL7, NXPE3, LINC01354, ZNF569, NAMPT, RAB35-AS1,
ZNF548, AC015871.4, KIF13A, ENSG00000260874, GLT8D1, SLC17A5, PRDM15, FASTK, PPP3CA-DT, ZNF780A, PHF19, RNA5SP21, ENSG00000235058, DHFR, RILP, ARMC6, ANLN, BEST1, RBM6, ALG1, PCCA, HAGHL, ENSG00000254791, SUZ12, NAALADL2,
VAMP1, MCCC2, RAD50, DYRK1A, ENSG00000204894, PIEZO1, H2BC11, MAZ, GARS1, RHBDF2, MRM2, LCLAT1, TSN, AC010336.1, MIR762HG, Z94721.1, ZNF84-DT, ASPH, ATP11B, MT-TN, PIGU, CYB561A3, ALKBH5, USP17L24, PPP1R11,
QKI, DET1, UGDH, LOC101928295, EFCAB7, ALG13, SMCR8, ENSG00000244627, NUDCD3, HSF2BP, AFG3L1P, KDM4C, CD99, KIAA0513, C3orf38, SLC12A4, ENSG00000273674, FGGY, UQCC5, NOP53, SASH1, RIPK2, MPI, GABARAPL2, NTAQ1,
CUL3, DCAKD, IFT25, EVA1C, ENSG00000233547, NBEAL1, PSMA8, MRPL13, MCPH1, TSC22D1, IMP3, MIR191, SUMO2, ZNF891, SNORA73A, ENSG00000267314, DYRK1B, HNRNPA2B1, LIX1L-AS1, HYAL3, MEF2D, TPD52L2, SWI5, AC005332.1, PARVG,
UPF3B, AC127002.2, PRMT2IP, PDLIM1, SBNO2, PCLAF, BCAP29, RBBP9, RAB35, LINC02920, PPP2R2D, KAZALD1, S1PR3, NPC2, TAF1B, MESD, LINC01623, ENSG00000260714, AKAP1, GOLGA8M, CPD, FOXO3, ZNF28, TMEM41A, ENSG00000260213,
ZNF836, ENSG00000271938, NSMCE4A, TBC1D32, SMG1, ILK, AP2M1, LRRC8C-DT, CSNK1E, AC005332.4, CACYBP, POFUT3, AC009831.1, KDM3A, CDCA4, ZZEF1, MIPEP, ALDH9A1, TTC32, BBS1, NSMAF, KMT2D, GOLPH3L, ST6GALNAC4, MDH1,
PIGC, SLC22A15, CPPED1, DAZAP2, ADPRS, STXBP2, BTG3, GLRX3, CASP6, LINC03052, ZMYM3, ENSG00000275674, AVL9, BRSK2, CFAP299, KGD4, METTL21A, ZYG11B, ENSG00000272933, SLC2A1-DT, NUP85, BUB3, MRPS11, OTUD7B, PA2G4,
TXNDC11, DENND3, ENSG00000258704, GPD2, ARAP1, ETNK1, CBR1, PACS1, TP53I3, ADCY3, LEO1, ENSG00000277072, ENSG00000281571, NNT, USF2, EPS15-AS1, SEPTIN7P2, NFYC, PAXIP1, SNHG20, TJP2, CCNL1, KPNA2, SEMA4C, ENSG00000275372,
PCNA, RPS3, ADGRB3, UIMC1, ZNF436-AS1, BUB1, ZNF143, RPS21, RPL7A, AJUBA, ENSG00000274760, TCAIM, BOLA3, ZNF174, LOC124900275, BRAT1, PTH2R, SPRING1, SLC28A2-AS1, CCSER2, ADHFE1, WDR20, DTD2, RPL39, SCAI,
AL133445.2, NEK4, DNAJA2-DT, GGA3, C10orf88, TINF2, LOC100422528, MED8, NUDC, EEF1AKMT3, RCC2-AS1, NUDT16L1, ABCB7, ENSG00000260572, ZBTB24, NEDD1, LINC02288, AC098614.1, PGBD2, E2F4, ACVR2A, FBXL18, ENSG00000168852, CHIC2, CDAN1,
AL513211.1, NGRN, TXNDC17, CTPS2, PRXL2A, CDK5RAP1, ENSG00000251680, EED, SETD5, TAPBP, KLHL12, STK10, YWHAQ, PRKG2, ARPC4, HOXB13, KDM1A, RNF115, IL2RG, TTYH3, LRRC45, CNOT7, POLR1B, POLR3G, ZNF782,
H3C1, TBXAS1, CCNA1, SLC25A25, AL645608.1, ARF5, ZC3H7A, A1BG-AS1, AZIN1, AC019131.1, TRAK2, LINC01970, NUDT15, AP1M1, ITK, AC115989.1, ENSG00000279491, ZNF800, ZNF35, ABCF3, MTF1, ENSG00000064489, KIF26A, ERAP1, ZNF3,
FIBP, APOL6, RHOA, DNASE2, RECK, NFIB, PMS1, CDK10, ZNF587, DTNB, SAP30-DT, MRPL50, TMEM25, DAPK1, ST8SIA4, DFFB, LINC02395, CCDC34, WDR43, AC100778.3, SNORA65, RN7SL34P, YIPF6, THBS3, ZBTB44-DT,
RICTOR, MBTD1, RABEP2, TNRC6B, ENSG00000148362, NREP, LARP1B, PEX1, CCDC134, CRTC3, MIR3190, SDHA, LIPT1, AC087388.1, ITSN2, ZNF180, IKZF3, GTSE1-DT, NOA1, WDR46, PPP5D1P, FAM241B, IBTK, APC, SNORA16A,
MAN2A2, ZNF532, EPHA4, ENSG00000280426, ENSG00000272693, INTS1, RNU11, AP004609.3, ZCWPW2, CREG1, MARCHF6, METTL4, RAB5B, C17orf58, SNORD55, SMYD5, MAPRE2, GART, SAP30L-AS1, FAABTP, NIT1, GTF2B, LRBA, MIR27A, RUNX3,
AL158211.3, AP5Z1, KICS2, PLEKHA8, GALE, MGAT1, KLF10, CFAP99, ENSG00000270419, KLC4, TDRKH, NEK3, KBTBD11-OT1, AC012313.9, SMOX, SPATA24, RPS17, ENSG00000259319, ENSG00000257135, ENSG00000251535, CA1, MKRN3, CASK, GMCL1, PDP2,
PURA, ARPC5, EIF3G, ZSCAN21, RPL10P15, GNL2, LPIN1, SPIN1, MIOS, AC104187.1, SCARNA2, HERC4, NOP14, HBD, NCOA2, TTC21B, PKIG, CDR2, B9D1, DNAJC1, CHMP4A, NAA35, HNRNPD, CNP, ELL,
BLOC1S6, ZCCHC3, PPP1R8, RTCA, RRAGA, KLF2-DT, MED23, TPGS2, ENSG00000272888, LINC01962, CHCT1, PIGH, SLC39A10, METTL14, ENSG00000267417, GPR137C, PYCR2, ZNF611, CCDC117, PITX1, SULT6B1, ENSG00000260233, PCBD2, TRIM39, ING1,
PHACTR4, SKA1, PLAAT3, SLC12A6, METTL13, HPS5, ZFYVE28, VCPKMT, BAG3, EIF1B, AKAP5, SH2D6, CRBN, NEURL2, DCUN1D5, RPSA, SCARB2, NLRP4, DRAM1, LSM7, WDR44, RAD9A, AMN1, UBE2H, SECISBP2L,
CLPTM1L, TMEM70, RFX2, IPO8, SNORA64, CLNS1A, GLYCTK, TSPAN4, CTDSPL2, C11orf24, DPAGT1, PPP1CA, GLOD4, TEDC1, POGLUT3, HSD17B8, DNAJC3-DT, CALR3, GOLM2, ZNF606-AS1, CCDC146, AC106028.2, MRPS10, SH3YL1, ZHX1,
NLE1, FAM53A, ENSG00000279691, ATP6V1B2, PRDX1, TRMT6, CETN3-AS1, MDFIC, PEAK1, ZNF562, LYAR, TAF1C, ENSG00000236514, ENSG00000272931, PPWD1, RASSF7, MALSU1, SON, POLDIP2, PLSCR1, ZNF74, HNRNPA1, CCDC121, RLIG1, KANSL1-AS1,
FKBPL, DENND10, SRP14-DT, PHF3, MYORG, AC080013.5, ZNF621, ARID3B, BABAM2, TLCD4-RWDD3, TLE5, EIF4EBP2, LSM2, IARS1, VPS37B, RAB5IF, AHCY, HMGN5, NCBP2AS2, RGMB, MBD6, RPAP1, UBAP2L, ABHD10, CUTC,
SPIRE1, LRRC20, LOC729732, ENSG00000159216, LOC730098, ZNF212, NAT14, ORMDL1, NUTM1, NAA20, SLC25A33, ZNF236-DT, ST7-OT4, ENSG00000203321

Factor: MEN1 (menin 1)
